Organism: Homo sapiens
Source: Probes & Drugs

Targets (8):
- NFKB1 (nuclear factor kappa B subunit 1): biochemical pActivity 6.95
- CYP3A4 (cytochrome P450 family 3 subfamily A member 4): biochemical pActivity 6.8
- GABBR1 (gamma-aminobutyric acid type B receptor subunit 1): biochemical pActivity 5.44
- CHRM1 (cholinergic receptor muscarinic 1): biochemical pActivity 5.0
- PMP22 (peripheral myelin protein 22): biochemical pActivity 4.02
- BLM (BLM RecQ like helicase): biochemical pActivity 6.25
- GABBR2 (gamma-aminobutyric acid type B receptor subunit 2): biochemical pActivity 5.44
- LMNA (lamin A/C): biochemical pActivity 8.3

Compound: (3-Amino-propyl)-phosphonic acid
